GSK507274A
Homo sapiens, Probes & Drugs

Targets (28):
- GSK3B (glycogen synthase kinase 3 beta): inhibitor; biochemical pActivity 6.31
- CDC42BPA (CDC42 binding protein kinase alpha): inhibitor; biochemical pActivity 5.66
- ROCK2 (Rho associated coiled-coil containing protein kinase 2): inhibitor; biochemical pActivity 6.35
- PKN3 (protein kinase N3): inhibitor; biochemical pActivity 7.88
- PRKX (protein kinase cAMP-dependent X-linked catalytic subunit): inhibitor; biochemical pActivity 7.27
- MARK4 (microtubule affinity regulating kinase 4): inhibitor; biochemical pActivity 6.2
- MARK2 (microtubule affinity regulating kinase 2): inhibitor; biochemical pActivity 6.36
- PAK4 (p21 (RAC1) activated kinase 4): inhibitor; biochemical pActivity 7.51
- CIT (citron rho-interacting serine/threonine kinase): inhibitor; biochemical pActivity 6.26
- PRKCI (protein kinase C iota): inhibitor; biochemical pActivity 5.72
- AKT2 (AKT serine/threonine kinase 2): inhibitor; biochemical pActivity 5.84
- ROCK1 (Rho associated coiled-coil containing protein kinase 1): cellular pActivity 6.3
- AKT3 (AKT serine/threonine kinase 3): biochemical pActivity 7.16
- PRKACB (protein kinase cAMP-activated catalytic subunit beta): inhibitor; biochemical pActivity 6.02
- AKT1 (AKT serine/threonine kinase 1): biochemical pActivity 8.05; cellular pActivity 5.82
- PRKCD (protein kinase C delta): inhibitor; biochemical pActivity 5.84
- PKN1 (protein kinase N1): inhibitor; biochemical pActivity 6.72
- RPS6KA4 (ribosomal protein S6 kinase A4): inhibitor; biochemical pActivity 6.13
- PAK6 (p21 (RAC1) activated kinase 6): inhibitor; biochemical pActivity 7.0
- MARK3 (microtubule affinity regulating kinase 3): inhibitor; biochemical pActivity 6.75
- PRKACA (protein kinase cAMP-activated catalytic subunit alpha): inhibitor; biochemical pActivity 6.1
- MAPKAPK2 (MAPK activated protein kinase 2): inhibitor; biochemical pActivity 5.86
- CDC42BPG (CDC42 binding protein kinase gamma): inhibitor; biochemical pActivity 5.74
- PRKG1 (protein kinase cGMP-dependent 1): inhibitor; biochemical pActivity 5.97
- LATS1 (large tumor suppressor kinase 1): inhibitor; biochemical pActivity 7.08
- RPS6KA1 (ribosomal protein S6 kinase A1): biochemical pActivity 6.1
- RPS6KA5 (ribosomal protein S6 kinase A5): biochemical pActivity 4.8
- GSK3A (glycogen synthase kinase 3 alpha): inhibitor; biochemical pActivity 6.48
